Gene list: SP7
Species: Homo sapiens
Database: Harmonizome dataset Pathway Commons Protein-Protein Interactions
Description: Sp7 transcription factor. This gene encodes a member of the Sp subfamily of Sp/XKLF transcription factors. Sp family proteins are sequence-specific DNA-binding proteins characterized by an amino-terminal trans-activation domain and three carboxy-terminal zinc finger motifs. This protein is a bone specific transcription factor and is required for osteoblast differentiation and bone formation.[provided by RefSeq, Jul 2010] (NCBI Entrez Gene Database, 121340)
Link: http://www.ncbi.nlm.nih.gov/gene/121340
Set type: interacting protein
Association: protein-protein associations from low-throughput or high-throughput protein-protein interaction data
Measurement: association by data aggregation

Genes (1):
UBC
